GO Biological Process Annotations
Organism: Homo sapiens
Source: Harmonizome
curated annotations of genes with biological processes

purine nucleoside triphosphate catabolic process: ADA, ITPA, NUDT1, NUDT15, NUDT16, SAMHD1
  The chemical reactions and pathways resulting in the breakdown of purine nucleoside triphosphate, a compound consisting of a purine base linked to a ribose or deoxyribose sugar esterified with triphosphate on the sugar. (Gene Ontology, GO_0009146)
cellular response to insulin-like growth factor stimulus: CTNNB1, SLC25A33
  Any process that results in a change in state or activity of a cell (in terms of movement, secretion, enzyme production, gene expression, etc.) as a result of an insulin-like growth factor stimulus. (Gene Ontology, GO_1990314)
negative regulation of interleukin-13 production: IFNA2, IFNL1, LEF1, SCGB1A1, TNFRSF21
  Any process that stops, prevents, or reduces the frequency, rate, or extent of interleukin-13 production. (Gene Ontology, GO_0032696)
positive regulation of execution phase of apoptosis: BAX, BOK, DLC1, FAP, PTGIS, SIRT2
  Any process that activates or increases the frequency, rate or extent of execution phase of apoptosis. (Gene Ontology, GO_1900119)
positive regulation of male germ cell proliferation: CIB1
  Any process that activates or increases the frequency, rate or extent of male germ cell proliferation. (Gene Ontology, GO_2000256)
regulation of single-species biofilm formation in or on host organism: BPIFA1, LTF
  Any process that modulates the frequency, rate or extent of single-species biofilm formation in or on host organism. (Gene Ontology, GO_1900228)
regulation of transforming growth factor beta3 production: CD24, SMAD3
  Any process that modulates the frequency, rate, or extent of production of transforming growth factor-beta3. (Gene Ontology, GO_0032910)
modulation by organism of apoptotic process in other organism involved in symbiotic interaction: BAD, BCL2L1, BCL2L11, SERPINB9
  Any process in which an organism modulates the frequency, rate or extent of programmed cell death by apoptosis in a second organism, where the two organisms are in a symbiotic interaction. (Gene Ontology, GO_0052433)
mammary gland branching involved in thelarche: AREG, MED1, NCOA3, PHB2, TGFB1, WNT5A
  The process in which the branching structure of the mammary gland duct is generated and organized during the period of sexual maturity in mammals. The mammary gland is a large compound sebaceous gland that in female mammals is modified to secrete milk. (Gene Ontology, GO_0060744)
negative regulation of collateral sprouting in absence of injury: SPART
  Any process that stops, prevents, or reduces the frequency, rate or extent of collateral sprouting in the absence of injury. (Gene Ontology, GO_0048698)
3'-phosphoadenosine 5'-phosphosulfate biosynthetic process: PAPSS1, PAPSS2, SLC26A1, SLC26A2, SLC35B2, SLC35B3
  The chemical reactions and pathways resulting in the formation of 3'-phosphoadenosine 5'-phosphosulfate, a naturally occurring mixed anhydride. It is an intermediate in the formation of a variety of sulfo compounds in biological systems. (Gene Ontology, GO_0050428)
ethanol catabolic process: ADH5, ADH7, ALDH1B1, ALDH2, ALDH3B1, ALDH3B2
  The chemical reactions and pathways resulting in the breakdown of ethanol, CH3-CH2-OH, a colorless, water-miscible, flammable liquid produced by alcoholic fermentation. (Gene Ontology, GO_0006068)
trna-type intron splice site recognition and cleavage: TSEN2, TSEN34
  RNA processing that begins when the tertiary structure of a tRNA type intron is recognized, and ends when the endonucleolytic cleavage of the RNA at both the 5' and 3' splice sites occurs. (Gene Ontology, GO_0000379)
chemokine (c-c motif) ligand 21 signaling pathway: CCR7
  A series of molecular signals initiated by the binding of the C-C chemokine CCL21 to a receptor on the surface of a cell, and ending with regulation of a downstream cellular process, e.g. transcription. (Gene Ontology, GO_0038116)
cell migration involved in coronary angiogenesis: PDGFRB
  The orderly movement of a cell from one site to another that will contribute to the formation of new blood vessels in the heart from pre-existing blood vessels. (Gene Ontology, GO_0060981)
positive regulation of potassium ion export: NPPA
  Any process that activates or increases the frequency, rate or extent of potassium ion export. (Gene Ontology, GO_1902304)
negative regulation of canonical wnt signaling pathway involved in cardiac muscle cell fate commitment: DKK1
  Any process that stops, prevents or reduces the frequency, rate or extent of canonical Wnt signaling pathway involved in cardiac muscle cell fate commitment. (Gene Ontology, GO_1901296)
negative regulation of very-low-density lipoprotein particle clearance: APOC1, APOC2, APOC3, LRPAP1
  Any process that decreases the rate, frequency or extent of very-low-density lipoprotein particle clearance. Very-low-density lipoprotein particle clearance is the process in which a very-low-density lipoprotein particle is removed from the blood via receptor-mediated endocytosis and its constituent parts degraded. (Gene Ontology, GO_0010916)
regulation of skeletal muscle contraction via regulation of action potential: KCNJ2
  Any process that modulates the frequency, rate or extent of skeletal muscle contraction by depolarization of muscle membrane and ionic fluxes. (Gene Ontology, GO_0014861)
maintenance of protein location in plasma membrane: ANK3
  Any process in which a protein is maintained in a specific location in the plasma membrane, and is prevented from moving elsewhere. (Gene Ontology, GO_0072660)
positive regulation of trail production: HLA-E, TNFRSF8
  Any process that activates or increases the frequency, rate, or extent of TRAIL production. (Gene Ontology, GO_0032759)
regulation of trail-activated apoptotic signaling pathway: PARK7
  Any process that modulates the frequency, rate or extent of TRAIL-activated apoptotic signaling pathway. (Gene Ontology, GO_1903121)
detection of chemical stimulus involved in sensory perception of sour taste: PKD1L3, PKD2L1
  The series of events required for a sour taste stimulus to be received and converted to a molecular signal. (Gene Ontology, GO_0001581)
positive regulation of nephron tubule epithelial cell differentiation: CD24, LHX1, PROM1
  Any process that activates or increases the frequency, rate or extent of nephron tubule epithelial cell differentiation. (Gene Ontology, GO_2000768)
negative regulation of hydrogen peroxide-induced neuron intrinsic apoptotic signaling pathway: PARK7, PINK1
  Any process that stops, prevents or reduces the frequency, rate or extent of a hydrogen peroxide-induced neuron intrinsic apoptotic signaling pathway. (Gene Ontology, GO_1903384)
regulation of immunoglobulin production in mucosal tissue: XCL1
  Any process that modulates the frequency, rate or extent of immunoglobulin production in mucosal tissue. (Gene Ontology, GO_2000557)
regulation of motor neuron apoptotic process: CRLF1, ZPR1
  Any process that modulates the frequency, rate or extent of motor neuron apoptotic process. (Gene Ontology, GO_2000671)
regulation of nodal signaling pathway involved in determination of left/right asymmetry: NODAL, SHH, SMAD2
  Any process that modulates the frequency, rate or extent of a nodal signaling pathway, where the nodal signaling pathway is involved in determination of left/right asymmetry. (Gene Ontology, GO_1900145)
macrophage migration inhibitory factor signaling pathway: CD74
  A series of molecular signals initiated by the binding of macrophage migration inhibitory factor to a receptor on the surface of a cell, and ending with regulation of a downstream cellular process, e.g. transcription. (Gene Ontology, GO_0035691)
positive regulation of cytotoxic t cell differentiation: SART1, TNFSF9
  Any process that activates or increases the frequency, rate or extent of cytotoxic T cell differentiation. (Gene Ontology, GO_0045585)
